Set: L-fucose catabolic process
Species: Homo sapiens
Database: Harmonizome dataset GO Biological Process Annotations 2025
Description: The chemical reactions and pathways resulting in the breakdown of L-fucose (6-deoxy-Lgalactose). (Gene Ontology, GO_0042355)
Link: http://amigo.geneontology.org/amigo/term/GO:0042355
Set type: biological process
Association: gene-biological process associations from curated gene annotations
Measurement: association by literature curation

Genes (10):
FUT1, FUT2, FUT4, FUT5, FUT6, FUT7, FUT8, FUT9, HSD17B14, POFUT3
